# PMC6815046-13073 2019 678 MOESM3 ESM.xlsx-ADNP-Unnamed 0 ADNP

Organism: Homo sapiens
Source: Enrichr library Rummagene transcription factors
Set type: gene sets mined from supplementary tables of open-access papers
Resource: https://rummagene.com/

Genes (74):
- SMAD2 (SMAD family member 2)
- HNRNPU (heterogeneous nuclear ribonucleoprotein U)
- TTC17 (tetratricopeptide repeat domain 17)
- DHX9 (DExH-box helicase 9)
- YY1 (YY1 transcription factor)
- CHD8 (chromodomain helicase DNA binding protein 8)
- TAF1 (TATA-box binding protein associated factor 1)
- SMURF2 (SMAD specific E3 ubiquitin protein ligase 2)
- TOPBP1 (DNA topoisomerase II binding protein 1)
- SMARCC1 (SWI/SNF related BAF chromatin remodeling complex subunit C1)
- SUFU (SUFU negative regulator of hedgehog signaling)
- WDR5 (WD repeat domain 5)
- GMEB1 (glucocorticoid modulatory element binding protein 1)
- SIRT1 (sirtuin 1)
- MDM2 (MDM2 proto-oncogene)
- SRC (SRC proto-oncogene, non-receptor tyrosine kinase)
- UBTF (upstream binding transcription factor)
- GTF2I (general transcription factor IIi)
- RCOR1 (REST corepressor 1)
- CTCF (CCCTC-binding factor)
- STAU1 (staufen double-stranded RNA binding protein 1)
- KHDRBS1 (KH RNA binding domain containing, signal transduction associated 1)
- SMURF1 (SMAD specific E3 ubiquitin protein ligase 1)
- CTNNB1 (catenin beta 1)
- OXSR1 (oxidative stress responsive kinase 1)
- UBE2I (ubiquitin conjugating enzyme E2 I)
- ELOA (elongin A)
- CSNK2A3 (casein kinase 2 alpha 3)
- SUMO2 (small ubiquitin like modifier 2)
- PBRM1 (polybromo 1)
- HP1BP3 (heterochromatin protein 1 binding protein 3)
- SMARCB1 (SWI/SNF related BAF chromatin remodeling complex subunit B1)
- ABL1 (ABL proto-oncogene 1, non-receptor tyrosine kinase)
- SMARCD1 (SWI/SNF related BAF chromatin remodeling complex subunit D1)
- TOP2B (DNA topoisomerase II beta)
- USP10 (ubiquitin specific peptidase 10)
- ARID2 (AT-rich interaction domain 2)
- NUP153 (nucleoporin 153)
- EP300 (EP300 lysine acetyltransferase)
- TAF4 (TATA-box binding protein associated factor 4)
- TRIM33 (tripartite motif containing 33)
- THRAP3 (thyroid hormone receptor associated protein 3)
- PYGO1 (pygopus family PHD finger 1)
- ING1 (inhibitor of growth family member 1)
- TRIM28 (tripartite motif containing 28)
- AKT1 (AKT serine/threonine kinase 1)
- TRRAP (transformation/transcription domain associated protein)
- UBR5 (ubiquitin protein ligase E3 component n-recognin 5)
- RELA (RELA proto-oncogene, NF-kB subunit)
- TNPO3 (transportin 3)
- PABPC4 (poly(A) binding protein cytoplasmic 4)
- MED1 (mediator complex subunit 1)
- ADNP (activity dependent neuroprotector homeobox)
- NCOA6 (nuclear receptor coactivator 6)
- EHMT1 (euchromatic histone lysine methyltransferase 1)
- TRIM24 (tripartite motif containing 24)
- VHL (von Hippel-Lindau tumor suppressor)
- CSNK2A1 (casein kinase 2 alpha 1)
- PAK2 (p21 (RAC1) activated kinase 2)
- BAZ1B (bromodomain adjacent to zinc finger domain 1B)
- NCOA3 (nuclear receptor coactivator 3)
- NCOA2 (nuclear receptor coactivator 2)
- HDAC2 (histone deacetylase 2)
- TAF1L (TATA-box binding protein associated factor 1 like)
- SETDB1 (SET domain bifurcated histone lysine methyltransferase 1)
- RB1 (RB transcriptional corepressor 1)
- XPO5 (exportin 5)
- SUMO1 (small ubiquitin like modifier 1)
- KDM1A (lysine demethylase 1A)
- MED21 (mediator complex subunit 21)
- CASP2 (caspase 2)
- SMAD4 (SMAD family member 4)
- UBC (ubiquitin C)
- SIN3A (SIN3 transcription regulator family member A)

Study: PMC6815046
